# ZNF567 (zinc finger protein 567)

Organism: Homo sapiens
Source: ChEA3 tissue library, prostate
Content: genes co-expressed with the factor in samples of this tissue

Co-expressed genes (300):
ZNF273, MTCO1P25, ZNF766, NKAP, ZNF788P, SLC28A2, ZNF791, RP11-804M7.1, ZNF829, MTND2P12, KCTD19, MTND4P30, DDX25, RP11-354K4.1, ANKRD20A17P, FAAP24, RSU1P2, SPATA31A7, RP11-44D5.1, ZNF556, ERCC4, ZFP82, NPB, ZNF570, ZNF257,
NR1I3, LRTOMT, LILRA5, SYNPO2L, RP11-1016B18.1, ZNF90P3, AC008686.1, ABHD1, TERB1, TMEM191C, AL354828.1, RPL13AP6, GPATCH1, RP11-390M11.1, MYL10, HOATZ, LYPD5, SNRNP35, ZNF90, ARID4B, CCNB3P1, PRR19, CFAP92, RPL21P122, CSTL1,
RP11-12A20.7, ZNF396, STOML1, CTD-2026D20.3, AC129778.2, ZG16, MOBP, GEMIN6, P2RX3, AC111200.2, PRR23C, SLA2, ZNF674, SHC1P2, CCL15, RP1-296G17.3, DLEC1, ZNF385C, COA8, AC009967.3, SPINK9, RP11-10G12.2, PSMD10P2, CTC-479C5.12, THOC2,
RP11-315D16.2, ARID3A, ZNF583, ODAPH, POLR1G, PTGIR, DPP6, CMB9-22P13.1, RP11-90O23.1, NQO2, SUN3, RP11-345J4.5, AC004953.1, NCR1, DNAAF1, ZNF20, CTC-454I21.3, HMGN1P38, PTGDR2, RPL5P9, RPGRIP1, RPL23AP57, FAM221B, PIGM, ZNF566,
RP11-691N7.6, AIPL1, CYP2B6, PSPN, RPL5P24, RP11-290O12.1, BRICD5, DNAJC5B, DNAJC17, ANKRD19P, RRP8, ST13P2, CHST5, C5orf63, MGC2752, RPL5P12, B3GNT4, RP11-692M12.5, SPDYE7P, YWHAEP1, HMGB1P1, GS1-309P15.4, SLC26A8, DNAAF4, GUSBP5,
RP11-23E10.4, FAM133DP, DYDC1, AC005281.1, RP11-734E19.1, POU6F2, KRT42P, RP11-542C16.2, RP11-130L8.3, CTC-484M2.1, SRPK2P1, TBCAP2, ARHGAP19-SLIT1, PIPSL, LRRC49, TRIM72, ADAM29, CDHR4, MESD, CTD-2090I13.3, GAGE1, BNIP3P28, CRTAM, RPL12P27, MIXL1,
KNOP1, TBCAP3, AC013474.4, ZNF414, PCDHB1, LIN52, DND1, DEGS2, SIX3, GALNT9, CHIAP2, HMGB1P5, AC091492.2, PHKG1, RP4-785G19.2, DHRS7B, FAM161A, ST13P15, FOXH1, XX-CR54.1, ZNF554, RP11-480O10.2, CCDC34, RP11-983G14.3, SH2D7,
FGF22, ZBTB8A, RPS8P10, AMD1P4, RPL3L, FRG1FP, GRK4, NSRP1, DUSP28, SLC13A1, ARL14EP, RMND5B, PPP1R14D, RP11-48B14.1, DGCR6, RPS11P6, RPSAP75, OR7E14P, RP11-24B13.2, PPP1R27, TMEM145, RP11-34P1.1, PPIL6, RPF2, POLD4,
RPL12P12, GBP1P1, RP11-849H4.2, C12orf43, RSPH9, RP11-234N17.1, DBIL5P, POLR3K, YBX1P1, SERPINB10, ZNF526, NPM1P4, PURA, BP-2189O9.2, DUSP19, IFT122, RP11-434D2.9, LDHBP1, TCF23, TYW2, LIPC, SLC25A48, PRKN, RP11-36C20.1, E2F3P2,
RP11-15G8.1, MED15P9, TRIML2, OR7D2, BCAS4, NKX6-2, AC083899.1, AC009950.1, FAM227B, STMND1, GABBR2, RPL12P13, OR8B6P, CRLF2, MRPS17P1, SAG, KRTAP5-4, BRD7P2, IKZF3, CCDC74BP1, FLG2, RP11-820K3.2, MRPL48, TMEM223, CWF19L2,
CCL22, ITFG2, ZNF599, QTGAL, TTC36, SVOP, ZNF157, BCL7A, LL0XNC01-131B10.2, FUZ, RPL12P42, BCDIN3D, FAM124A, TMEM239, DAND5, FIMP1, KLLN, TRUB2, FLACC1, ANKRD16, RPL13AP3, SYT5, GINS2, GOLGA6L5P, SLC60A2P1,
GP1BB, SYT14, ABHD18, RP4-701O16.5, ZNF70, CCDC62, PLEKHA3, MMP24, ZNF284, CTD-2521M24.4, RPL23AP38, CABP7, CTB-167G5.6, ZNF546, LILRA2, MNS1, ZNF665, SCYL3, RP11-93O17.2, PDILT, DALRD3, MAPDA, RP11-356M20.2, AC016712.1, EMILIN3
